Set: Congenital disorders of glycosylation
Species: Homo sapiens
Database: Enrichr library Rare Diseases AutoRIF ARCHS4 Predictions
Set type: genes associated with a disease
Resource: https://amp.pharm.mssm.edu/geneshot/

Genes (200):
ABCD1, ACADVL, ACO1, ACP2, ACTN1, ACTN4, ADAM15, ADAM9, ADRM1, AKT1S1, ALDH4A1, ANXA5, APH1A, APLP2, ASL, ATRN, BCAP31, BLTP2, BMP1, BSG, C11orf24, C1S, CALR, CALU, CANT1,
CAPN2, CAPNS1, CD151, CD276, CD59, CD63, CDC42EP1, CERS2, CHPF, CHPF2, CKAP4, CLPTM1, CNOT12, COLGALT1, COPG1, CORO1B, CRTAP, CTNNA1, CTSA, CTSD, CYFIP1, DAP, DDOST, EHD2, EIF4G1,
EMC1, ENG, EPHX1, ERGIC1, EXT2, FAM114A1, FKBP10, FKBP9, FLII, FN1, FUCA2, GAA, GALNT2, GANAB, GBA1, GIPC1, GNG12, GNS, GPAA1, GRINA, GRN, H6PD, HDLBP, HEXA, HEXB,
HM13, HSD3B7, HYOU1, ICMT, IL13RA1, ITGB1, ITGB5, KDELR1, KDELR2, KDELR3, LAMB1, LAMB2, LAMC1, LAMP1, LAPTM4A, LASP1, LGALS1, LGALS3BP, LMAN2, LMNA, LRP5, LRRC59, MAN1B1, MGAT1, MGAT4B,
MMP14, MOGS, MYDGF, MYO1C, MYOF, NAGLU, NCSTN, NDST1, NECTIN2, NFE2L1, NIBAN2, NOMO1, NOMO2, NUCB1, OAF, OSGIN1, OSMR, P4HB, PARVA, PC, PDIA3, PDIA4, PDIA6, PIEZO1, PIGT,
PLIN3, PLOD1, PLOD3, PLXNB2, POFUT1, POR, PPIB, PTTG1IP, PVR, PXDC1, RAB1B, RAB5C, RER1, RHBDF1, RHOC, RNH1, RP11-468E2.1, RPN1, RPN2, RRAS, RRBP1, S100A11, S100A16, SDC4, SDF4,
SEC61A1, SERINC2, SERPINH1, SHB, SHC1, SIL1, SLC12A4, SLC16A3, SLC35B2, SLC38A10, SLC39A1, SLC39A13, SLC39A14, SLC39A7, SLC4A2, SLC52A2, SMG5, SMPD1, SND1, SNX33, SPR, SPSB1, SQSTM1, SRPRA, SRXN1,
STEAP3, SUMF2, SURF4, TBC1D2, TBC1D9B, TGFBI, TM9SF1, TM9SF4, TMBIM1, TMBIM6, TMED2, TMED9, TMEM214, TMEM63B, TNFRSF12A, TNS3, TPD52L2, TRAM1, TRAM2, TSPAN4, UBTD1, VCP, WDR1, YIF1A, ZDHHC5
